Tromboxane A2 synthesis (TA2 synth)
Therapeutic Target Database, successful target



Drugs by highest clinical status
Approved: Imidazole salicylate (modulator)
